Organism: Homo sapiens
Source: ChEA3 tissue library, innate immunity
Content: genes co-expressed with the factor in samples of this tissue

Co-expressed genes (300):
PRMT2IP, PIK3CD, SIRAL2, GRK2, PBX2, TMC8, AKT2, KLF13, RASAL3, BMF, SH2B3, STAT6, RASGRP2, IKZF1, SF3A1, GPR160, RAVER1, ARHGEF1, REPIN1, ZNF142, PPP6R1, QRICH1, RPS6KA4, RPS11, RREB1,
NFATC2IP, PLEKHM1P1, SH3KBP1, LIMD1, FMNL1, SETD1B, ZNF687, DENND4B, CARD11, CNN2, ARHGAP27, MEF2D, LTB4R2, MKNK2, CSNK1G2, HERPUD1, HNRNPA1P49, GGA3, RNF44, TYK2, SRGAP2, NAPSB, ARF6, ZXDC, SFMBT2,
UPK3A, PLAC8, RUNX2, ARHGEF6, ACTN4, WAS, ARHGAP45, IKBKB, SNRPA, CARMIL2, SIDT1, NUP210, ZNF839, CBFA2T3, NUP214, SEPTIN6, SELL, SF1, SCT, PDPK2P, RPS2, CCDC69, LRCH4, TLR7, NBPF10,
MAP4K1, ARHGAP17, CIB2, CEP85, REPS2, ELF1, MED12, TNK2, MIS18BP1, SEC16A, GALNT3, CICP14, KDM2A, HHEX, ATXN2L, AVPR2, PHYKPL, NMT1, PARVG, PHF12, ARHGAP30, FAM53B, INPP5D, PNOC, TTC7A,
RPL19, KMT2D, BSPRY, PIK3CG, NFATC2, FCHSD2, SRSF7, IL18R1, SYMPK, RUBCN, DDX27, ATF6B, ETV6, STK17B, FCHO1, SLC12A3, ZNF384, WWP2, EIF2AK4, HRNR, RPL7A, PCNX3, PRRC2A, CCDC88C, WNT10A,
GTF2IP12, ZNF628, ZMIZ2, MALT1, CSK, HCFC1, MYO15B, NDOR1, NBPF14, KDM2B, RARA, ATP2A3, DBF4B, CTBP2P6, MRE11, CHRAC1, SPNS3, HOXB2, TSSK4, ARID1A, CPT1A, CRTC2, MPEG1, CIC, ATP13A1,
LIMD2, RNF166, RPS7, SLC7A6, RFX1, USP4, UVRAG, FBXO41, IDH3A, ANKRD13D, WDR33, AC141586.5, SETD1A, FLT3, SETDB1, FNBP1, TES, RCC2, PRKCB, TAMALIN, CIITA, SRRM2, MOB3A, RAP1GAP2, TRERF1,
STK11IP, PER1, MAP2K7, SMARCD1, CNTRL, EPB41, DRD4, ZNF736, IQCB1, OTULIN, PHF8, MNT, TUBGCP3, MAP2K6, TRMT6, MARS1, P2RX1, R3HDM1, DOCK2, INTS6L, LINGO3, GRAMD1B, MYCL, KMT2B, EXOC3,
DNAH1, SLC15A4, DCPS, OFD1, MSL2, DGKE, DOCK8, STK4, HSH2D, ARHGAP9, DNM2, ITGA4, PHB2, TCOF1, PSD4, RPL18A, STAG3L3, ERMN, PRR12, USP20, PTPN18, WDTC1, IL16, PROB1, AVPR1B,
COTL1, BICRA, HLA-DOA, DGKZ, SZT2, PPHLN1, PTBP3, ELMO1, ZNF516, APAF1, SMIM5, CALCRL, SSR1, TSEN54, IFNLR1, ERLN, IRF8, RNF5, AC125232.1, NRARP, ARID1B, TRAF4, CTBP2P4, TMEM94, DAZAP2,
CORO1A, ATG2A, MBNL3, WDFY2, BRPF1, TRABD, CLIC3, MAN2A2, CPLX1, FBRS, RASA4CP, RP11-1348G14.6, IRAK4, TPM3, DCAF15, TMEM109, SF3B4, CRACR2A, PREX1, CERS6, MED13L, DENND1A, INO80E, NECTIN1, ZNF551,
LRP5L, ZFP36, KDM5C, RP11-384K6.6, KDM5A, RACK1, MBD6, RPL3, NHLRC4, FBRSL1, NCOA3, PYGO2, TOX4, RP11-291L22.9, RPL30, SRCAP, P2RY8, USP39, HNRNPUL1, RP11-274B21.4, POM121, RPS27, EP300, CHAF1A, RPL37

Transcription factor: AKNA (AT-hook transcription factor)
